GPI anchor remodelling
Mus musculus, Gene Ontology annotations

Any process leading to the modification of the GPI-anchor after its transfer and attachment to a protein.

Identifier: GO:0120574
Parent terms: is a protein maturation; part of GPI anchored protein biosynthesis
Aspect: biological process
Evidence codes: IEA electronic annotation; ISO sequence orthology; ISS sequence or structural similarity

Genes annotated directly (4):
- Pgap1 (post-GPI attachment to proteins 1): involved in, ISO
- Pgap3 (post-GPI attachment to proteins 3): involved in, ISS; IEA; ISO
- Mppe1 (metallophosphoesterase 1): involved in, ISS
- Pgap2 (post-GPI attachment to proteins 2): involved in, ISS; ISO
